Organism: Mus musculus
Source: MSigDB 2026.2.Mm, GO biological process

Members (11):
Alox12 Alox12b Alox15 Alox8 Aloxe3 Gstm1 Gstm2 Gstm7 Gstp1 Gstp2 Gstp3

Set: GOBP_HEPOXILIN_BIOSYNTHETIC_PROCESS
hepoxilin biosynthetic process
Exact source: GO:0051122
